serotonin transport (GO:0006837)
Homo sapiens, miEAA, GO Annotations indirect mature

microRNAs (71):
hsa-miR-515-5p, hsa-miR-548al, hsa-miR-6808-5p, hsa-miR-3689c, hsa-miR-4275, hsa-miR-148b-3p, hsa-miR-383-3p, hsa-miR-6839-3p, hsa-miR-519d-5p, hsa-miR-940, hsa-miR-4639-3p, hsa-miR-6779-5p, hsa-miR-5695, hsa-miR-887-5p, hsa-miR-499b-5p, hsa-miR-30b-3p, hsa-miR-4478, hsa-miR-6856-3p, hsa-miR-4722-5p, hsa-miR-30c-2-3p, hsa-miR-4507, hsa-miR-6883-5p, hsa-miR-4330, hsa-miR-1322, hsa-miR-130b-5p,
hsa-miR-4494, hsa-miR-4672, hsa-miR-1321, hsa-miR-24-3p, hsa-miR-6513-5p, hsa-miR-3122, hsa-miR-3941, hsa-miR-1827, hsa-miR-23b-5p, hsa-miR-452-3p, hsa-miR-3929, hsa-miR-4649-3p, hsa-miR-466, hsa-miR-450a-1-3p, hsa-miR-6768-5p, hsa-miR-7106-5p, hsa-miR-6785-5p, hsa-miR-9-5p, hsa-miR-4753-3p, hsa-miR-6893-5p, hsa-miR-4291, hsa-miR-4768-3p, hsa-miR-4445-3p, hsa-miR-4756-5p, hsa-miR-147a,
hsa-miR-23a-5p, hsa-miR-1273h-5p, hsa-miR-4739, hsa-miR-3689b-3p, hsa-miR-519e-5p, hsa-miR-6780a-5p, hsa-miR-6799-5p, hsa-miR-6788-5p, hsa-miR-3689a-3p, hsa-miR-3940-5p, hsa-miR-124-3p, hsa-miR-3913-5p, hsa-miR-7160-5p, hsa-miR-4687-5p, hsa-miR-665, hsa-miR-335-5p, hsa-miR-30c-1-3p, hsa-miR-545-3p, hsa-miR-1272, hsa-miR-4728-5p, hsa-miR-149-3p
